# patterned macular dystrophy

Organism: Xenopus tropicalis
Source: Alliance of Genome Resources disease annotations
Evidence codes: IEA electronic annotation

A macular degeneration characterized by abnormal accumulation of lipofuscin in the retinal pigment epithelium in a distinct pattern, patterns include; reticular ('fishnet-like'), macroreticular ('spider-shaped'), and butterfly-shaped.

Associated genes (3):
- htra1 (htra serine peptidase 1): implicated via orthology, IEA based on HTRA1 (Hsa)
- htra4 (htra serine peptidase 4): implicated via orthology, IEA based on HTRA1 (Hsa)
- prph2l (peripherin 2 like): implicated via orthology, IEA based on PRPH2 (Hsa)

Further genes annotated to more specific terms (2):
ctnna1, mapkapk3

Identifier: DOID:0060863
Synonyms: butterfly dystrophy of retinal pigment epithelium; butterfly-shaped pigmentary macular dystrophy; butterfly-shaped pigment dystrophy of the fovea; patterned dystrophy of retinal pigment epithelium
Parent terms: is a dystrophies primarily involving the retinal pigment epithelium; is a macular degeneration
Child terms with annotated genes: patterned macular dystrophy 2 (1); patterned macular dystrophy 3 (1); patterned macular dystrophy 1 (1)
